Organism: Homo sapiens
Source: Enrichr library Rummagene signatures
Set type: gene sets mined from supplementary tables of open-access papers
Resource: https://rummagene.com/

Labelled up (1254):
TPPP3 WDR26 NR1D1 CACUL1 PSG3 TJAP1 CDX1 ERLN FOSB IMMP2L RARRES2 DRC10 PCK1 UPP1 CLASRP HIGD2A SLC19A2 KPNA4 LAMTOR3 SELENOK ATP6V1C2 PER1 MDM4 DUSP4 PERM1
FOXN3 ZNF207 BBC3 PPP1CB MYADM MLPH TNFAIP2 RAB5A HNRNPD LGALS9 MUC20 PPP1R2 UBE2B DEDD2 DUOXA2 C2CD4B ABHD17C EBP ARTN CPT1A BAZ1A CCL20 IDS METRNL OTUD3
RCOR1 LIF TAT PRSS3 CCNC SMIM3 LMAN1 PFDN2 TVP23C-CDRT4 TP53INP2 ZC3H12C TPD52 ATAT1 MT-ND5 LPAR6 ZC3H12A HSBP1L1 ELOVL5 STAU1 DUSP1 NFIL3 DTX2 VKORC1 PELI2 SEMA3B
NFE2L2 YJU2B SIRT7 DUOXA1 TVP23C PPP4R2 PNN KRAS RAC1 YPEL3 EMD HEG1 BIK PEDS1-UBE2V1 ADM NPR1 MRPL55 CDC42EP2 LUC7L STAT5A CLDN6 ZNF358 HILPDA TPRA1 CLK1
GAN SMAD2 ZFAND5 AUH INSIG1 TMBIM1 CNOT9 STXBP2 PSG1 HIGD2B CRY2 DGKE PHF1 SCAND1 NFKB2 SLCO1B3 MT-CO2 PLBD2 ACSS2 NHERF2 SARAF FAM241A DENND6A KCNN4 GPI
NFKBIE STRN3 SYNGR3 MAN1A1 TERT PARL TFG PCYT2 EFEMP2 PPP1R14B NECTIN4 MXI1 CSTB CDK2 HNRNPA3 SREK1IP1 ABHD11 IL1A AARS1 LURAP1L HMG20B TMPRSS2 ZHX2 PEMT DDIT3
CLCF1 CBFB GABARAPL3 ARID3B PTP4A1 JUND CBX4 MSMO1 RNF103-CHMP3 INAFM1 DUSP6 A4GALT NAMPT ARHGAP17 NRARP PPP1R14D ACOX1 CHMP3 BAD ZRSR2 MT-ND2 PARD6B RAB7A MSANTD3 RTL8B
EDN2 EOLA2 MAP1LC3A TRIB3 GNB2 CCSER2 S100A5 PROSER2 TAPBP GABARAPL1 SUZ12 TNFRSF14 CAB39 ADNP2 IZUMO4 BTG1 CSNK2B PSAPL1 SMIM35 ZNF524 SMAD7 TMEM41B RILPL2 CHMP4B TMUB1
SLCO1B1 PNRC1 SLC20A1 SIRT2 TMEM217 SAP30BP PABPN1 NUB1 ANKHD1-EIF4EBP3 CCDC85B ISYNA1 H1-10 CXCL2 H1-3 FSTL3 SREBF1 ZMYM5 CRTC2 STC2 RBM14 MTPN CXADR SLC25A25 HPCAL1 OPTN
GATA4 MEF2D TC2N SLC75A1 CPEB3 MCU DIAPH2 GON4L SEC24A TMEM234 EIF4G3 RHOV SERTAD2 ARRDC1 SIK1 ALKBH7 ZNF394 MED11 UBXN1 DEK TGIF2 HIF1A DLK2 AXIN2 MSX1
PLEKHA4 RAB1A GADD45G IFNGR2 PARP6 PDLIM1 NRSN2 SERPINA3 XAB2 RPL28 ID3 YIPF4 PSG4 SLC6A7 WEE1 EFCAB14 KDELR2 TPGS1 LYN TBX3 RAB12 DENND3 PRSS22 BTG3 TNFRSF1A
VASP DLL4 TPP1 SMURF2 COL7A1 DCP1A ERRFI1 NHLRC2 GRINA IL36G NFKBID RAC2 ZFP91 VIPR1 MT3 ARIH1 SGSH TNNI2 SHF PROC ELF3 QTRT1 LMO7 KCMF1 RBM14-RBM4
PIM1 MNT NPC1 RAB26 TAB2 GGT7 PER3 ERBIN FA2H POU2F3 GTPBP2 TUFT1 SNX16 PABIR2 SNCG OVOL1 RNF39 PMF1 ZMAT3 TRIP10 CGAS TEX29 FBXL12 PPP3R1 GOLPH3
DDAH2 MT-CO1 BCL2L12 VMP1 COX6B2 GRAMD1A PSG7 PBX4 FTL ATF6B IL22RA1 CLIC3 CAMK2N1 DUOX2 PCBP2 CARD19 MUC17 CYTH2 PML LRIG2 RBM15 R3HDM4 CMTM3 KLF5 MXD1
SLMAP DDX47 B4GALT1 RAB6D OASL RTL8A NELFA BABAM1 S100A3 FLOT1 ARRDC3 ETS1 YY1AP1 HMGCR SHISA4 CD83 CEACAM1 CPSF6 STRIP2 DYNLT2 PMAIP1 CDKN1C MBNL2 CRIM1 SLC25A45
TNFSF14 MX2 PAFAH1B3 USP10 SERTAD3 ZBTB43 VAMP2 AFF4 COL1A1 TIMM17B POU6F1 SIRT6 CREB5 IER3 PAWR MT-CO3 PMF1-BGLAP IKZF5 LAMTOR4 MT-ATP8 ROBO1 NOTCH3 ENO2 GNA15 PTGS2
PDAP1 RBP3 CHMP2B BDKRB1 SMOX LSM8 MUC1 KLF3 VDAC1 CEBPB MLXIPL LYPD5 REL ACSL3 RAB6A TIMP1 FRMD3 MTMR11 MAPRE3 HSD17B7 SEMA4A NEURL3 TNFRSF11A TMPRSS5 RPS28
SQLE MED30 TPM2 GLO1 DNAJB6 PATL1 YBX2 AMY1C TRPT1 CPEB2 NPC1L1 CDK17 THBD RELA REC8 RAB14 BCL10 ARL4C INPP1 TNS4 ZNRD2 TMEM175 COTL1 RUNX1 HSPA1A
G0S2 EHD1 UBXN11 CLK3 PHLDB2 PPP1R18 COPE GPCPD1 MAP1LC3B2 RPS6KB1 RIPK2 PCGF1 TOX3 SEC24D RREB1 CCNI RSRC2 DCUN1D3 EIF1 TRIM15 ARL6IP1 TMEM238 YTHDF3 CTSD ATG16L2
SHOC2 NFKBIB YJU2 CTNND1 LMBR1 GNAS PABIR1 MT-ND1 NCCRP1 ARF1 CTH TSPYL2 TMEM135 CST3 FOSL1 RYBP SKAP2 MST1 DCAF15 TMEM120B NOS2 RBPMS WBP2 FGF19 GBP3
NAB1 RHBDF1 PLLP PRRC1 DEPP1 TMEM248 KBTBD2 SFN SHC2 UPK3A JUN PCSK4 RCAN1 LRRFIP2 BNIP3 ICAM1 TRAFD1 RARRES1 VEZF1 YWHAZ ZBTB25 ZNF639 CLDN12 CABLES2 SECTM1
TRAF1 RPP25 UBAC2 FAM50A SEC61A1 FBXO32 PDE9A CARS1 SMN1 GPS1 SMIM5 AMY1A CDC50A FNBP4 SLC17A9 WIPF3 ALDOA HCFC1R1 ADAMTS15 PLEKHH3 ALCAM IMPA1 FXYD5 TMCC3 DAPK3
SH3BP2 SAV1 CTDNEP1 OR10H2 TIFA PPP1R15B SEMA4B REM2 FEM1B ACTG1 RIOK3 PTTG1IP EOLA1 STXBP1 KDM6B MMP25 NOD2 ONECUT2 UCKL1 PSG6 CDKN2A CPD KDELR1 MAP1B NLGN2
RTN4R FOS SIN3A RAB6C IER5 MYZAP CCL22 ANKRD37 FADS3 TNNT1 NDEL1 MTHFD2 EZH2 ARHGAP42 RTF1 PORCN CHMP1B TRIM29 SEC24B SOCS3 CSRNP1 TCEA2 GCOM1 LHFPL2 CSF1
JAG1 RAB2B RBM4 EPOR HCN3 AMY1B HES5 AHRR ARL5B RAB11B NCOA7 IL1RN PRRC2C TNF PLK3 GADD45B KLK1 ZMYM6 AP4M1 CEACAM7 CEP72 PLCXD1 RHOG ING1 NOXA1
CHAC1 NPDC1 CFAP91 E2F3 LGALS9B ACSL4 RAI14 ELAVL1 GCGR PRR13 HECA PRSS2 RNF145 UGCG HBEGF SYVN1 SPPL3 TPBG JCAD CEACAM6 NOCT RNF215 TVP23B NECAP2 GATAD2B
SLC2A6 PPP1R12A TGFBI PMP22 FAM89B DNM1 NUAK2 CDC34 ARMH1 SLC44A4 MMD RBM5 IER5L TBC1D15 EFNA1 CXCL3 PTP4A2 RAB8B TMEM178A CDKN2D PPP1R15A COL9A2 SKIL AGFG1 ADRA1D
ZFAND2B AKAP17A ABHD3 NINJ1 GTPBP1 SIPA1 CCDC33 GRPEL2 HSF1 GABBR1 STOM DRD1 LMNTD2 BRI3 SPIN4 FOXA2 SLC3A2 IRF7 TNFAIP3 NR1D2 PEDS1 IFRD1 MBD6 MEX3C CORO1A
WAC CERS5 SMNDC1 ARL8B MZT2A ITPKC SCNN1A GBP2 RAB24 LRRC32 HDGF LPIN1 SMG7 EAF1 NUCB1 OGFRL1 CX3CL1 GATA6 MATR3 EPS8 CDC25B SOD2 NR1H2 MOB2 TNFRSF21
CBLC IRF9 RHEB CXCR4 AMN MAPK3 DLGAP4 CLDN4 MRPS6 CHMP4BP1 HNRNPC ARPC4 BACH1 AZGP1 GIPR ZFC3H1 BTG2 TIPARP RRBP1 SLC34A2 H2BC5 CYP1A1 AMY2A SLC35A3 AUP1
KMT5C TRIM54 HERPUD1 BROX AKAP17BP PPDPF CCNL1 CHML CGN ISG15 ENTPD8 SLC25A22 ZDHHC1 RTL8C AEBP2 POLR2M ATXN7 FOXO1 SLC2A1 RAPH1 DNAJC4 PRKD3 PICALM FSCN1 SDC4
COQ10B URAD SCARB2 NKIRAS2 ABI3BP TBC1D10A VAPA POU2F1 JAZF1 GSKIP HTR1D SDCBP2 SF3B2 IRF6 ZMYM2 SLC1A5 RAB9A PCSK9 PTPN12 TCF7L1 PLEK2 KMT2A PRSS1 SENP5 BAIAP2L1
IER2 FADS1 EID3 HNRNPCL1 TRIQK KLF4 PCGF2 SGSM3 CDV3 TICAM1 LMNA MAP1LC3B FUT1 ZBTB21 BMF ACD SLCO1B7 PGGHG SULT2B1 H3-5 CA9 TMED7 NMB WNT7B CCL2
AFTPH RUNX3 WASL RAD23B DDIT4 C3 THBS1 PPP1R2B DUSP8 AMY2B DDX19B CNKSR1 TMEM74B ANP32E FTSJ1 STYK1 RANBP9 PRR14 TMEM238L ALOX15B RNF186 ATXN2 CD2AP UBQLN2 MX1
ARID5A BST2 PSG8 ABCC5 MT-CYB CDA MYO15B CD70 LDAF1 PITX1 KRT17 SDHD KLF6 GRHL1 USP12 AKAP8L ZRSR2P1 KCNK5 MAP3K8 GTF3C5 NEDD4L HIVEP1 ATP10B MAFF ISG20
FOXO3 AGPAT2 CSF3 NAT14 MAPK1IP1L BSG MICB DUSP5 BAIAP2L2 GAD1 TBC1D22B SMN2 HSD17B12 SLC6A12 TMEM150B CXCL1 SDCBP RAB5C GCKR USF1 RLIM ARID4B BATF2 ST3GAL5 HNRNPDL
AREG GFPT2 HAUS5 CTTNBP2NL E4F1 KHDC4 ARMCX3 GDF15 PAK4 NUP58 NFATC4 BCL3 SERINC2 ARL8A EEIG1 H2BC18 YWHAG LPCAT4 SLC25A29 FOXA3 FBLIM1 OAZ1 AIP NOL4L CEACAM5
FAM117B CDYL2 WTAP ATP5F1D KIAA1191 TNFAIP8 NFKBIA HNRNPK CA12 TNFSF9 SPTSSA SLC7A5 RAD21 TSC22D3 GNG12 SRSF11 CCDC9 ZNF217 TNIP1 RBM6 DPYSL2 RRAS2 POLR1H SRRM1 PAK2
CPNE7 SLC25A40 UBALD1 PPP1R35 SYCE1L NDRG4 PIM3 ID2 LOXL4 TMED7-TICAM2 CELF1 SUDS3 RRAGC NT5C SERPINE2 C2CD4A GPRC5C JUNB VEGFB CCDC146 NCK1 MICA MT-ND3 BHLHE40 TGFB1
RNF223 RNF111 RNF126 HAPLN3 TOP1 SLK TSC22D2 EPHA2 CDK2AP2 CALCOCO1 PPP2CA CPEB4 CSF2 CENPT TM6SF2 FGD2 CYP1B1 ANO9 OR10H1 MT-ND4L UBALD2 MT-ATP6 MUC4 CEP131 ATG9B
SCAMP1 CAMK2D CD164 MEF2C CYLD NAV1 PBXIP1 PLOD2 PTBP2 BARX2 CKB HSPA1B KIAA1217 BNIP5 AP1AR ZYX SCD ALDH1A3 PRXL2C STYX ADCY4 IL1B ANKHD1 SWAP70 GRB7
BCOR LDLR ANKRD50 BCKDK MIDN GFPT1 IGFBP3 KISS1 MAX IL12RB1 SPRED2 CCNG2 NPAS2 SH3RF1 FKBP1B ELOVL1 SPRY4 MB21D2 PPP1R14C RELB H3-3A PAN3 ZFAND6 NFKBIZ REG4
PSG9 SLFN13 HS2ST1 PRDM1 SPRED1 NUDT4 PLA2G3 RBCK1 DHCR7 CD40 IER3IP1 MFGE8 ATP1B1 SLC16A1 MYL6B TMEM39A RHPN1 ZFP36L1 CD81 RAP1GAP MED15 ROBO3 ATP6V1G1 CCNL2 RPS6KA5
TSC22D1 MT-ND4 BHLHE41 STX4 IDH3G WDR83OS FAM107B ETV6 TNFAIP6 SLC29A2 SRSF2 ETS2 PLAU MYO1B ISY1-RAB43 BCL6 ARHGAP27 RRAGD JMJD6 SLFN11 TMEM217B H1-0 USP14 INO80C SIGIRR
ACBD3 SIAH1 UBQLN1 ACHE BPGM CATSPERB JPT1 HS3ST1 SOS1 UBAP2 MST1L TRAF3IP2 RND1 SPOCD1 UNC119 RAD9A AHR WNT4 GEM CEBPD RAP2C RRAD TRAPPC6B TRAF6 TBX6
SELENOW STEAP2 BNIP3L CNOT8 DUSP10 PNPLA2 HDGFL2 CELF2 MZT2B FHL2 TCEA1 FGFBP1 SMIM1 DVL3 ZFP36 ANKRD9 HMGB2 GALNT1 PLEKHH2 MRPL23 SEMA7A MXD3 GLUL UBOX5 PHKG2
CIB1 HNRNPCL2 IRF1 ETV3 NFKB1 ST3GAL4 YOD1 COL16A1 RGL3 NR4A1 TIMP2 ADGRF1 FBXW7 RALGDS CNN2 BCL2L1 TCIM SDE2 OSER1 MTMR10 GNAZ NRM KRT16 WSB1 ARFGAP3
RBM17 ODC1 CRACR2B NFATC2 PHLDA1 PRSS3P2 CACNB1 IRAK2 GOLM2 BIRC3 IL17C LENG8 SERPINE1 PSIP1 CDX2 OR10H5 MAPK6 LGALS9C ATF3 CDH24 PNCK ATF4 EGFL7 CITED4 MVD
RALY SH2B3 LNX2 GCH1 CACNB3 DDX39A SPINT1 HYCC2 TBL1XR1 ANKRD10 CCDC88B RNF11 OTUB1 PELI1 ISY1 EREG RGMB TRIM31 JUP CDC42EP5 CYSRT1 FEM1C BAG4 PPP1R2P1 MEF2A
PXDC1 HNRNPCL4 GBP1 FOXJ3 PRPS2 SYT8 VPS28 LSMEM1 CLIP4 PTBP3 EDC3 RBPJ OXSR1 IL20 PLAUR RBM7 EPS8L3 CDKN1A ZSWIM6 KRT10 MUC13 GAMT STARD4 L3MBTL3 C1QL1
RAB21 PDLIM4 VEGFA HMGCS1

Gene set: PMC7553275-ppat.1008851.s008.xlsx-up Expec Sig 0 05-GeneSymbol
Study: PMC7553275
